JUND (JunD proto-oncogene, AP-1 transcription factor subunit)
Homo sapiens, ChEA3 tissue library, adipose

Content: genes co-expressed with the factor in samples of this tissue

Co-expressed genes (300):
TLNRD1, PIM3, SSBP4, TMEM259, ZNF219, ABHD17A, CTBP1, CFD, RAB11B, LRP3, VWA1, ZNF358, PTP4A3, PALM, H1-10, RNPEPL1, ZNF865, CASKIN2, KLF2, SPSB3, CDC42EP2, LZTS2, GAS2L1, ZDHHC8, ERF,
GTPBP6, NPDC1, PIGQ, MIB2, PACS2, SLC2A4RG, REXO1, KIF26A, MAP3K10, NR1H2, DPP7, CACTIN, TRIM47, ARFRP1, KIFC3, GAK, C1orf159, PPP1R16A, RBM42, AXIN1, MAP3K11, RHOB, CIC, NOXA1, SEMA6B,
MAFK, GET4, TOLLIP, RALY, RNF208, TNK2, ARID5A, NELFA, ADM5, BAHCC1, SF3A2, UCKL1, ZC3H3, CDK2AP2, RARA, NFATC1, SIGIRR, ARRDC1, GLI4, NHERF2, MAP1LC3A, CPTP, CDC42EP1, INF2, WIZ,
CST3, TRIR, MED25, DVL1, LTBP4, PPP1R12C, KANK3, EGFL7, MTA1, FAAP20, LRFN4, RFNG, CRIP2, INPP5E, ASPSCR1, RABL6, LYL1, PRR5, TMUB1, DUSP8, CROCC, FBXW5, ATP5F1D, BRF1, ALDH16A1,
SOD3, FBRSL1, E4F1, TELO2, ZFTRAF1, UBXN6, PNPLA2, GSDMD, ZNF768, PHRF1, MBD3, AGPAT2, ID1, BRD1, RHOT2, RASIP1, STRN4, MRPL41, EXD3, UNC93B1, CLEC3B, EHD1, SLC38A10, TSPAN4, TRABD,
CSNK1G2, TRMT61A, KIFC2, LIME1, SLC75A1, ZNF524, SBNO2, LRP5, COL18A1, CYGB, TUSC1, UBE2J2, LIPE, SCRIB, CEBPB, ZGPAT, BCAM, TNFRSF18, TYMP, MAMDC4, RFX1, SIX5, SLC12A7, RELA, SYCE1L,
ARHGEF4, IDUA, GNA11, HSPB2-C11orf52, C1QTNF4, CCDC124, LOC440461, CLDN5, TMEM175, SOX18, ZBTB7B, SOX17, EGLN2, ULK1, TMEM88, PPDPF, ARHGEF10L, CDC42EP4, ZNF598, HSPB1, LRCH4, NME3, GRAMD4, YPEL3, METRNL,
SEMA4C, CHERP, CEP170B, CHRD, UBALD1, SETD1A, MZT2B, HMG20B, LMF2, FBXL15, MCRIP1, BTBD2, BAD, CRACR2B, ARHGDIA, DOT1L, VPS37B, SIVA1, JAG2, INTS1, IRF2BP1, ZNF787, HLX, GPX1, CAPN15,
TESK1, PNKP, ZBTB7A, CITED4, SCAND1, POLR2L, ZNF467, BCAR1, LAMA5, DECR2, TNIP2, GIPC1, BCL3, HIC1, CIMAP1B, TFEB, FAM89B, FLYWCH1, PXDC1, DMWD, TSR3, PAXX, CKB, IER2, C2CD4B,
CAVIN3, RTEL1-TNFRSF6B, PARP10, RAI1, SOCS1, GNPTG, NDUFB7, CYBA, DUS1L, CHADL, TAMALIN, SERTAD1, SH3GLB2, FBRS, CLCN7, MRPL38, ZNF703, REPIN1, CORO7, KIAA2013, UPF1, TRIM8, TP53I13, ATG4B, TLE2,
ZFPL1, AVP, C1orf35, CAPN10, NPEPL1, ARL8A, CYB5R3, DDAH2, WHRN, STK11, CCDC106, CPLX1, APBA3, ATP13A2, HDAC10, ARL2, SAMD1, RP11-5A19.5, A4GALT, ARHGEF40, EPHB4, JUN, ABCA2, PRR14, AGAP3,
ABCD1, RELB, MLLT1, TMC6, PLAC9, RANBP3, RAB3IL1, CTDP1, IGSF8, AKAP17A, SPSB1, NOTCH1, LZTR1, CFAP410, GADD45B, MED26, ZNF579, DGKZ, POLRMT, WFS1, GIMAP1-GIMAP5, CENPB, SPNS2, FURIN, RALGDS
